# single_gene_5 iModulon

Organism: Pseudomonas syringae pv. tomato DC3000
Source: iModulonDB, dataset modulome
Method: independent component analysis of an RNA expression compendium
Expression variance explained: 0.17%

Member genes:
- PSPTO_RS00250: transposase domain-containing protein
- PSPTO_0526: hypothetical protein
- PSPTO_RS04610: TIGR03758 family integrating conjugative element protein [Function unknown]
- PSPTO_RS08610: DUF1534 domain-containing protein
- PSPTO_RS11325: DUF1534 domain-containing protein
- PSPTO_3384: hypothetical protein
- PSPTO_3416: phage holin, lambda family [Function unknown]
- PSPTO_3426: hypothetical protein
- PSPTO_RS21330: DUF1534 domain-containing protein
- PSPTO_RS25230: DUF1534 domain-containing protein
- PSPTO_RS26115: DUF1534 domain-containing protein [Function unknown]
- PSPTO_RS26690: DUF1534 domain-containing protein
- PSPTO_5497: hypothetical protein

Function: holin, genes of unknown function
Category: Noise
